# negative regulation of dermatome development

Organism: Homo sapiens
Source: Gene Ontology annotations
Aspect: biological process
Evidence codes: IEA electronic annotation; ISS sequence or structural similarity

Any process that decreases the rate, frequency, or extent of the progression of the dermatome over time, from its initial formation to the mature structure. The dermatome is the portion of a somite that will form skin.

Genes annotated directly (1):
- SFRP2 (secreted frizzled related protein 2): involved in, ISS; IEA

Identifier: GO:0061185
Parent terms: is a negative regulation of embryonic development; is a regulation of dermatome development
Regulates: negatively regulates dermatome development
